Transcription factor: PATZ1 (POZ/BTB and AT hook containing zinc finger 1)
Species: Homo sapiens
Database: ChEA3 tissue library, fibroblast
Content: genes co-expressed with the factor in samples of this tissue

Co-expressed genes (300):
CBX2, RCC2, AIF1L, RCOR2, VRTN, SMO, VANGL2, CELSR3, SMARCD1, PELP1, MYCN, SALL2, TENT5B, ZIC2, ILF3, TRIM28, CAMKV, F11R, CLDN6, MEX3A, SPTBN2, LIN28B, RPS6KA1, SINHCAF, N4BP3,
IGF2BP1, SEPHS1, JPH1, RNF44, RIMS4, GLDC, LRATD2, LRRN1, AP1M2, CCDC88C, PARP1, FGFR2, BCL9, DENND1C, TUBB2B, KCNQ2, KDM1A, LIN28A, SBK1, GPR27, CAD, SYT6, KDF1, GRIK5, RBM38,
SALL4, SOX13, KLHL23, AFDN, NBEAL2, RAC3, LSR, MARCKSL1, PHC1, CRIPTO, KCNK5, NKAIN1, ZBTB12, PBX2, NUP210, WNK2, COBL, STK26, CXADR, NECTIN1, CACNA2D2, MAP7, PDZD4, MAL2, HNRNPA1,
ZNF48, TCF3, LPCAT1, DSG2, NALF2, CGNL1, CD24, PCDH1, HIC2, ANP32A, PRSS8, TMEM125, ERBB2, YBX2, CRABP1, HOOK1, ZBED10P, UGT3A2, ZIC3, LARGE2, PHF21B, NMRK2, CNMD, EPHA1, CGN,
SPINT1, SPINDOC, GABRB3, LINGO1, WSCD1, COL26A1, TMEM151B, EPCAM, RP5-862P8.2, TNFRSF8, ALPL, HCN4, CDC25A, JPH3, CECR2, DUSP16, PNMA3, GPC4, ESRP1, NASP, ZSCAN10, PROM1, LIG3, SLC16A1, KIF21B,
PRSS45P, NUP205, SLC29A1, ORC1, AKAP1, KIF26A, NKX1-2, IGDCC3, HSD11B2, UNG, MBTD1, RRP1B, PAICS, FBXL19, SLC7A3, IGLON5, ZMYM3, IQGAP2, BEND4, FRAT2, CDC42BPG, PSIP1, COL9A3, TRIM71, PRKCQ,
FAM169A, GPRIN2, NIPSNAP1, SLC16A9, ZFP42, ARHGAP4, CDH1, CBLC, PIM2, ARID3B, SORL1, RIMS3, TRIM24, IGF2BP3, ADD2, ARHGEF16, CAMSAP3, CACNA1B, DSC2, ARRB2, SMARCC1, GALNT17, IGSF9B, PALM3, CHST4,
DHCR24, FXYD6, TC2N, FGFR4, EHMT2, POLR3G, EPHX3, JARID2, FGFBP3, SMPDL3B, B4GALNT3, FAM131B, SEMA4D, TEAD2, CACHD1, XKR7, PODXL, CKMT1B, USP44, PALD1, CRIP3, LHFPL4, L1TD1, C13orf42, PTPRZ1,
FOXD3, MTA1, SEMA4C, HCFC1, NLGN4X, CLDN7, TTLL12, HMGB3, LAPTM4B, TTLL4, XPO5, PLEKHG4B, TUNAR, KDR, CKMT1A, MCM3, SEMA6A, SSRP1, HNRNPL, TDRP, PTBP1, PRSS50, CDK18, IL17RD, CUX2,
ZNF204P, PHLPP1, SNRNP200, HSP90AB1, PROKR1, MPP2, GRIP1, GPC3, EPHB4, DDX11, KHDRBS1, TRAP1, CARMIL2, LRRC61, ACTN3, VASH2, TJP3, OTX2, SOX2, AASS, MCM4, TICRR, AHCY, SYT3, ESRP2,
VWDE, CACNG5, EPB41, CELSR2, PASK, IGSF9, SCG3, FBN3, NMU, DENND11, ADRA2B, ANO9, PRR36, ZNF687, CNTNAP2, SERBP1, POLD1, PRDM14, PLCG1, GRK3, NUDT10, CRKL, HAS3, KLHDC7A, NXPH2,
CBS, PHGDH, ZNF423, MAT1A, CHGA, TTC9, SNRPA, GRID2, PROK2, TMEFF1, CPVL, GLT1D1, PLA2G3, BCR, CALB1, TERF1, ST6GAL1, PTPN6, CDX4, TCOF1, DIPK1B, JPT2, SALL3, HTR7, ARVCF
